# negative regulation of translational elongation

Organism: Homo sapiens
Source: miEAA, miRPathDB GO Biological process mature

microRNAs (1):
- hsa-miR-26a-5p
